# Rheaume et al.Nat Commun.14, Retina

Organism: Mus musculus
Source: CellMarker 2.0
Tissue: Retina
Condition: normal

Marker genes (7):
- Jam2 (junction adhesion molecule 2): single-cell sequencing (PMID 30018341)
- H2-DMb2 (histocompatibility 2, class II, locus Mb2): single-cell sequencing (PMID 30018341)
- Pcgf5 (polycomb group ring finger 5): single-cell sequencing (PMID 30018341)
- H2-DMb1 (histocompatibility 2, class II, locus Mb1): single-cell sequencing (PMID 30018341)
- Nr0b1 (nuclear receptor subfamily 0, group B, member 1): single-cell sequencing (PMID 30018341)
- Gm10631 (predicted gene 10631): single-cell sequencing (PMID 30018341)
- Alkal2 (ALK and LTK ligand 2): reported as Fam150b; single-cell sequencing (PMID 30018341)

Cell Ontology: CL:0000740
Papers: Single cell transcriptome profiling of retinal ganglion cells identifies cellular subtypes. Nature communications 2018 (PMID 30018341)
